Cylista elegans: curated Gene Ontology annotations
Source: UniProt-GOA
Evidence codes: ISS sequence or structural similarity

extracellular region (cellular component, GO:0005576)
- Q86FQ0 (DELTA-sagatoxin-Srs1a): located in, ISS

nematocyst (cellular component, GO:0042151)
- Q86FQ0: located in, ISS
